GO term: regulation of p38MAPK cascade
Species: Mus musculus
Database: Gene Ontology annotations
Description: Any process that modulates the frequency, rate or extent of p38MAPK cascade.
Identifier: GO:1900744
Synonyms: regulation of p38 cascade; regulation of p38 MAPK cascade
Parent terms: is a regulation of MAPK cascade
Regulates: regulates p38MAPK cascade
Child terms with annotated genes: positive regulation of p38MAPK cascade (31); negative regulation of p38MAPK cascade (9)
Aspect: biological process
Evidence codes: IDA direct assay; IEA electronic annotation; IGI genetic interaction; IMP mutant phenotype; ISO sequence orthology; ISS sequence or structural similarity

Genes annotated directly (7):
- Ager (advanced glycosylation end product-specific receptor): involved in, IGI with ComplexPortal:CPX-1134 (occurs in entorhinal cortex; regulates long-term synaptic potentiation; occurs in cerebral cortex neuron; part of cellular response to amyloid-beta) PMID:18367618; IEA
- Cav3 (caveolin 3): acts upstream of or within, IMP PMID:21182936
- Dab2ip (disabled 2 interacting protein): involved in, IMP PMID:19948740
- Hgf (hepatocyte growth factor): acts upstream of or within, IDA PMID:23994610
- Per1 (period circadian clock 1): involved in, ISS; ISO
- Phlpp1 (PH domain and leucine rich repeat protein phosphatase 1): involved in, IEA; ISO
- Ulk4 (unc-51-like kinase 4): acts upstream of or within, ISO

Shown not to apply (1):
- Trpv4 (transient receptor potential cation channel, subfamily V, member 4): involved in, IMP PMID:23021218

Further genes annotated to more specific terms (39):
Ptger2, Cmtm7, Spi1, Bmp2, Gadd45a, Dsg3, Stk39, Ccr2, Dusp1, Mink1, Ptpn22, Gadd45g, Sphk1, Gdf6, Pja2, Rell2, Hand2, Dsc2, Mfhas1, Cyld, Bmp4, Kcnn4, Map3k4, Hsph1, Oprk1,
Gsn, Met, Zc3h12a, Ezr, Lep, Dlg1, Trem2, Gadd45b, Il1b, Sash1, Map3k3, Rell1, Map3k5, Dusp10
